JUN (Homo sapiens): relations recorded in curated interaction databases (part 3 of 3)

JUN interacts with PSMD4 (BIND/IntAct) [PMID 15546613, 25609649]; PSMD5 (BIND) [PMID 15546613]; PSMD6 (IntAct) [PMID 25609649]; PSMD7 (IntAct) [PMID 25609649]; PSMD8 (IntAct) [PMID 25609649]; PSME4 (IntAct) [PMID 25609649]; PSMG2 (BIND) [PMID 15546613]; PSPC1 (IntAct) [PMID 25609649]; PTBP1 (IntAct) [PMID 25609649]; PTBP2 (IntAct) [PMID 25609649]; PTCD3 (IntAct) [PMID 25609649]; PTGS2 (BIND) [PMID 15546613]; PTMA (IntAct) [PMID 20195357]; PTPA (BIND) [PMID 15546613]; PTPN1 (BIND/IntAct) [PMID 15546613, 25609649]; PTPN13 (BIND) [PMID 15546613]; PTPN4 (BIND) [PMID 15546613]; PTPRD (BIND) [PMID 15546613]; PTPRG (BIND) [PMID 15546613]; PTX3 (BioGRID) [PMID 33961781]; PUF60 (IntAct) [PMID 25609649]; PUM3 (IntAct) [PMID 25609649]; PURA (IntAct) [PMID 25609649]; PVT1 (BIND) [PMID 15546613]; PWP1 (IntAct) [PMID 25609649].
JUN interacts with PWP2 (IntAct) [PMID 25609649]; PXK (BIND) [PMID 15546613]; PYCR1 (IntAct) [PMID 25609649]; PYGM (BIND) [PMID 15546613, 15806162]; PYM1 (IntAct) [PMID 25609649]; QARS1 (IntAct) [PMID 25609649]; QPCTL (BIND) [PMID 15546613]; RAB10 (IntAct) [PMID 25609649]; RAB11FIP1 (IntAct) [PMID 25609649]; RAB1A (IntAct) [PMID 25609649]; RAB33B (IntAct) [PMID 25609649]; RAB34 (BIND) [PMID 15546613]; RAC1 (IntAct) [PMID 25609649, 32814053]; RACK1 (IntAct/BioGRID) [PMID 21860413, 25609649]; RAD18 (IntAct) [PMID 25609649]; RAD50 (BIND/IntAct) [PMID 15546613, 25609649]; RAD54L (BIND) [PMID 15546613]; RAE1 (IntAct) [PMID 25609649]; RALBP1 (IntAct/BioGRID) [PMID 28514442, 32203420, 33961781]; RALY (IntAct) [PMID 25609649]; RAN (IntAct) [PMID 25609649]; RANBP1 (IntAct) [PMID 25609649]; RANBP2 (IntAct) [PMID 25609649]; RANBP9 (IntAct) [PMID 25609649]; RANGAP1 (IntAct/BioGRID) [PMID 25609649].
JUN interacts with RAP2C (BIND) [PMID 15546613]; RARB (BIND) [PMID 15546613]; RARS1 (IntAct) [PMID 25609649]; RASAL1 (BIND) [PMID 15546613]; RASGRP2 (BIND) [PMID 15546613, 15806162]; RB1 (BIND/BioGRID/HPRD) [PMID 9545246, 10026157, 15949438]; RBBP4 (IntAct) [PMID 25609649]; RBBP6 (IntAct) [PMID 25609649]; RBBP7 (IntAct) [PMID 25609649]; RBL1 (BIND) [PMID 15546613, 15806162]; RBL2 (BIND) [PMID 15525513, 15861133]; RBM10 (IntAct) [PMID 25609649]; RBM14 (IntAct) [PMID 25609649]; RBM17 (IntAct) [PMID 25609649]; RBM22 (IntAct) [PMID 25609649]; RBM25 (IntAct) [PMID 25609649]; RBM27 (IntAct) [PMID 25609649]; RBM28 (IntAct) [PMID 25609649]; RBM34 (IntAct) [PMID 25609649]; RBM39 (BIND/IntAct/BioGRID/HPRD) [PMID 11704680, 15546613, 25609649]; RBM4 (IntAct) [PMID 25609649]; RBM4B (IntAct) [PMID 25609649]; RBMS3 (BIND) [PMID 15546613]; RBMX (IntAct) [PMID 25609649]; RBMXL1 (IntAct) [PMID 25609649].
JUN interacts with RBSN (BIND) [PMID 15546613]; RCC1 (IntAct) [PMID 25609649]; RCC2 (IntAct) [PMID 25609649]; RCL1 (IntAct) [PMID 25609649]; RCOR1 (IntAct) [PMID 25609649]; RECQL (IntAct) [PMID 25609649]; RELA (BIND/IntAct/DIP/BioGRID/HPRD) [PMID 10488148, 15546613, 15806162, 18172215]; RET (BIND) [PMID 15546613, 16007074]; RFC1 (BIND/IntAct) [PMID 15546613, 25609649]; RFC2 (IntAct) [PMID 25609649]; RFC3 (IntAct) [PMID 25609649]; RFC4 (IntAct) [PMID 25609649]; RFC5 (IntAct) [PMID 25609649]; RFX5 (BIND) [PMID 15546613]; RFXAP (BIND) [PMID 15546613]; RGPD3 (IntAct) [PMID 25609649]; RGS20 (BioGRID) [PMID 33961781]; RGS4 (BIND) [PMID 15546613]; RHBDF1 (BIND) [PMID 15546613]; RHOBTB1 (BIND) [PMID 15949438]; RHOBTB3 (BIND) [PMID 15546613]; RIC1 (BIND) [PMID 15546613]; RIF1 (IntAct) [PMID 25609649]; RIGI (BioGRID) [PMID 32513696]; RING1 (IntAct) [PMID 25609649].
JUN interacts with RIOK1 (BIND) [PMID 15546613]; RIOK3 (BIND) [PMID 15546613]; RIT2 (BIND) [PMID 15546613]; RNF187 (BioGRID) [PMID 20852630, 23624934]; RNGTT (BIND/IntAct) [PMID 15546613, 25609649]; RNH1 (IntAct) [PMID 25609649]; RNMT (IntAct) [PMID 25609649]; RNPS1 (IntAct) [PMID 25609649]; RO60 (IntAct) [PMID 25609649]; RORC (IntAct) [PMID 25609649]; RPA1 (IntAct) [PMID 25609649]; RPF2 (IntAct) [PMID 25609649]; RPL10 (BIND/IntAct) [PMID 15546613, 25609649]; RPL10A (IntAct) [PMID 25609649]; RPL10L (IntAct) [PMID 25609649]; RPL11 (IntAct) [PMID 25609649]; RPL12 (IntAct) [PMID 25609649]; RPL13 (IntAct) [PMID 25609649]; RPL13A (IntAct) [PMID 25609649]; RPL14 (IntAct) [PMID 25609649]; RPL15 (IntAct) [PMID 25609649]; RPL17 (IntAct) [PMID 25609649]; RPL18 (IntAct) [PMID 25609649]; RPL18A (IntAct/HPRD) [PMID 7662174, 25609649]; RPL19 (IntAct) [PMID 25609649].
JUN interacts with RPL21 (IntAct) [PMID 25609649]; RPL22 (IntAct) [PMID 25609649]; RPL23 (IntAct) [PMID 25609649]; RPL23A (BIND/IntAct) [PMID 15546613, 25609649]; RPL24 (IntAct) [PMID 25609649]; RPL26 (IntAct) [PMID 25609649]; RPL26L1 (IntAct) [PMID 25609649]; RPL27 (IntAct) [PMID 25609649]; RPL27A (IntAct) [PMID 25609649]; RPL28 (IntAct) [PMID 25609649]; RPL29 (IntAct) [PMID 25609649]; RPL3 (IntAct) [PMID 25609649]; RPL30 (IntAct) [PMID 25609649]; RPL31 (IntAct) [PMID 25609649]; RPL34 (IntAct) [PMID 25609649]; RPL35 (IntAct) [PMID 25609649]; RPL35A (IntAct) [PMID 25609649]; RPL36 (IntAct) [PMID 25609649]; RPL36A (IntAct) [PMID 25609649]; RPL37A (IntAct) [PMID 25609649]; RPL38 (IntAct) [PMID 25609649]; RPL39 (BIND) [PMID 15546613]; RPL4 (IntAct) [PMID 25609649]; RPL5 (IntAct) [PMID 25609649]; RPL6 (IntAct) [PMID 25609649].
JUN interacts with RPL7 (IntAct) [PMID 25609649]; RPL7A (IntAct) [PMID 25609649]; RPL7L1 (IntAct) [PMID 25609649]; RPL8 (IntAct) [PMID 25609649]; RPL9 (IntAct) [PMID 25609649]; RPL9P7 (IntAct) [PMID 25609649]; RPL9P8 (IntAct) [PMID 25609649]; RPLP0 (IntAct) [PMID 25609649]; RPLP0P6 (IntAct) [PMID 25609649]; RPLP1 (IntAct) [PMID 25609649]; RPLP2 (IntAct) [PMID 25609649]; RPN1 (IntAct) [PMID 25609649]; RPN2 (IntAct) [PMID 25609649]; RPP30 (IntAct) [PMID 25609649]; RPRD1A (IntAct/BioGRID) [PMID 27173435]; RPRD2 (IntAct) [PMID 25609649]; RPRM (BIND) [PMID 15546613]; RPS10 (IntAct) [PMID 25609649]; RPS10P5 (IntAct) [PMID 25609649]; RPS11 (IntAct) [PMID 25609649]; RPS12 (IntAct) [PMID 25609649]; RPS13 (IntAct) [PMID 25609649]; RPS14 (IntAct) [PMID 25609649]; RPS15 (IntAct) [PMID 25609649]; RPS15A (IntAct) [PMID 25609649].
JUN interacts with RPS16 (IntAct) [PMID 25609649]; RPS17 (IntAct) [PMID 25609649]; RPS18 (IntAct) [PMID 25609649]; RPS19 (IntAct) [PMID 25609649]; RPS2 (IntAct) [PMID 25609649]; RPS20 (IntAct) [PMID 25609649]; RPS23 (IntAct) [PMID 25609649]; RPS24 (IntAct) [PMID 25609649]; RPS25 (IntAct) [PMID 25609649]; RPS26 (IntAct) [PMID 25609649]; RPS26P11 (IntAct) [PMID 25609649]; RPS27A (DIP/HPRD) [PMID 8087846, 17592138]; RPS27L (IntAct) [PMID 25609649]; RPS28 (IntAct) [PMID 25609649]; RPS29 (IntAct) [PMID 25609649]; RPS3 (IntAct) [PMID 25609649]; RPS3A (IntAct) [PMID 25609649]; RPS4X (IntAct) [PMID 25609649]; RPS5 (IntAct) [PMID 25609649]; RPS6 (IntAct) [PMID 25609649]; RPS6KA2 (BioGRID) [PMID 7623830]; RPS6KB2 (IntAct) [PMID 25609649]; RPS7 (IntAct) [PMID 25609649]; RPS8 (IntAct) [PMID 25609649]; RPS9 (BIND/IntAct) [PMID 15546613, 25609649].
JUN interacts with RPSA (IntAct) [PMID 25609649]; RPUSD3 (IntAct) [PMID 25609649]; RRBP1 (IntAct) [PMID 25609649]; RRM1 (BIND) [PMID 15546613, 15806162]; RRM2B (BIND) [PMID 15546613]; RRP1 (IntAct) [PMID 25609649]; RRP12 (IntAct) [PMID 25609649]; RRP15 (IntAct) [PMID 25609649]; RRP1B (IntAct) [PMID 25609649]; RRP7A (IntAct) [PMID 25609649]; RRS1 (IntAct) [PMID 25609649]; RSL1D1 (IntAct) [PMID 25609649]; RTCA (IntAct) [PMID 25609649]; RTCB (IntAct) [PMID 25609649]; RTRAF (IntAct) [PMID 25609649]; RUNX1 (BioGRID/HPRD) [PMID 11274169, 11641401]; RUNX2 (BioGRID/HPRD) [PMID 11274169, 11641401]; RUVBL1 (IntAct) [PMID 25609649]; RUVBL2 (IntAct) [PMID 25609649]; S100A4 (BIND) [PMID 15546613]; SAFB (IntAct) [PMID 25609649]; SAMD13 (BIND) [PMID 15546613]; SAR1A (IntAct) [PMID 25609649]; SARS1 (IntAct) [PMID 25609649]; SARS2 (BIND/IntAct) [PMID 15546613, 25609649].
JUN interacts with SART1 (IntAct) [PMID 25609649]; SART3 (IntAct) [PMID 25609649]; SATB1 (IntAct/BioGRID) [PMID 25609649]; SATB2 (IntAct/BioGRID) [PMID 25609649]; SCAF8 (IntAct) [PMID 25609649]; SCARA5 (BIND) [PMID 15546613]; SCARB1 (IntAct) [PMID 32814053]; SCFD1 (IntAct) [PMID 25609649]; SCHIP1 (BIND) [PMID 15546613]; SCIN (BIND) [PMID 15546613]; SDHA (IntAct) [PMID 25609649]; SDHB (IntAct) [PMID 25609649]; SEC23A (IntAct) [PMID 25609649]; SEC24C (IntAct) [PMID 25609649]; SEC63 (BIND) [PMID 15546613]; SELENBP1 (BIND) [PMID 15546613]; SEMG1 (IntAct) [PMID 25609649]; SEPTIN2 (IntAct) [PMID 25609649]; SERBP1 (IntAct) [PMID 25609649]; SERF2 (BIND) [PMID 15546613, 15688015]; SERPINA1 (BIND) [PMID 15546613]; SERPINB5 (BIND) [PMID 15546613]; SERPINB8 (BIND) [PMID 15546613]; SERPINE1 (BIND) [PMID 15546613]; SERPINH1 (IntAct) [PMID 25609649].
JUN interacts with SET (IntAct) [PMID 25609649]; SF1 (BIND/IntAct) [PMID 15546613, 15806162, 25609649]; SF3A1 (IntAct) [PMID 25609649]; SF3A2 (IntAct) [PMID 25609649]; SF3A3 (IntAct) [PMID 25609649]; SF3B1 (IntAct) [PMID 25609649]; SF3B2 (IntAct) [PMID 25609649]; SF3B3 (IntAct) [PMID 25609649]; SF3B4 (IntAct) [PMID 25609649]; SF3B6 (IntAct) [PMID 25609649]; SFI1 (BIND) [PMID 15546613]; SFPQ (IntAct) [PMID 25609649]; SFSWAP (IntAct) [PMID 25609649]; SFXN1 (IntAct) [PMID 25609649]; SGK1 (BIND) [PMID 15546613]; SGPL1 (IntAct) [PMID 25609649]; SH3D21 (IntAct) [PMID 25609649]; SHC1 (BIND) [PMID 15546613]; SHMT1 (IntAct) [PMID 25609649]; SHMT2 (IntAct) [PMID 25609649]; SHQ1 (BIND) [PMID 15546613]; SIGLEC12 (BIND) [PMID 15546613]; SIPA1L1 (BIND) [PMID 15546613]; SIRT1 (IntAct/BioGRID) [PMID 18823944, 20042607, 23382074, 25609649, 34163012]; SIX4 (IntAct/BioGRID) [PMID 25609649].
JUN interacts with SKI (BioGRID/HPRD) [PMID 12034730]; SLC10A3 (BIND) [PMID 15546613]; SLC1A2 (BIND) [PMID 15546613, 15806162]; SLC1A5 (IntAct) [PMID 25609649]; SLC22A4 (BIND) [PMID 15546613]; SLC22A5 (BIND/IntAct) [PMID 15546613, 25609649]; SLC25A1 (IntAct) [PMID 25609649]; SLC25A11 (IntAct) [PMID 25609649]; SLC25A12 (IntAct) [PMID 25609649]; SLC25A13 (IntAct) [PMID 25609649]; SLC25A19 (BIND/IntAct) [PMID 15546613, 25609649]; SLC25A3 (IntAct) [PMID 25609649]; SLC25A4 (IntAct) [PMID 25609649]; SLC25A5 (IntAct) [PMID 25609649]; SLC25A6 (IntAct) [PMID 25609649]; SLC2A5 (BIND) [PMID 15546613]; SLC32A1 (IntAct) [PMID 25609649]; SLC33A1 (IntAct) [PMID 25609649]; SLC35F6 (BIND) [PMID 15546613]; SLC3A2 (BIND/IntAct) [PMID 15546613, 15806162, 25609649]; SLC4A1AP (IntAct) [PMID 25609649]; SLC4A8 (IntAct) [PMID 20195357]; SLC6A5 (BIND) [PMID 15546613, 15806162]; SLCO4A1 (BIND) [PMID 15546613]; SLX4IP (BIND) [PMID 16023595].
JUN interacts with SLX9 (BioGRID) [PMID 34780483]; SMAD2 (IntAct/BioGRID/HPRD) [PMID 11371641, 20195357, 25609649]; SMAD3 (BioGRID/HPRD) [PMID 9732876, 10220381, 10871633, 10903323, 10995748, 11306568 and 2 more]; SMAD4 (IntAct/BioGRID/HPRD) [PMID 9732876, 10220381, 25609649]; SMAP1 (IntAct) [PMID 25609649]; SMARCA1 (IntAct) [PMID 25609649]; SMARCA2 (IntAct) [PMID 25609649]; SMARCA4 (BIND/IntAct) [PMID 15780937, 25609649]; SMARCB1 (IntAct/BioGRID) [PMID 25609649]; SMARCC1 (IntAct/BioGRID) [PMID 25609649]; SMARCC2 (IntAct/BioGRID) [PMID 25609649]; SMARCD1 (IntAct/HPRD) [PMID 11053448, 25609649]; SMARCD2 (IntAct) [PMID 25609649]; SMARCD3 (BioGRID/HPRD) [PMID 14701856]; SMARCE1 (IntAct/BioGRID) [PMID 25609649]; SMC1A (IntAct) [PMID 25609649]; SMC2 (IntAct) [PMID 25609649]; SMC3 (IntAct) [PMID 25609649]; SMC4 (IntAct) [PMID 25609649]; SMCHD1 (IntAct) [PMID 25609649]; SMU1 (IntAct) [PMID 25609649]; SNAP29 (BIND) [PMID 15546613]; SNAP91 (IntAct) [PMID 25609649]; SNAPC5 (HPRD) [PMID 15867431]; SND1 (IntAct) [PMID 25609649].
JUN interacts with SNRK (HPRD) [PMID 10878360]; SNRNP200 (IntAct) [PMID 25609649]; SNRNP40 (IntAct) [PMID 25609649]; SNRNP70 (IntAct) [PMID 25609649]; SNRPA (BIND) [PMID 15546613]; SNRPA1 (IntAct) [PMID 25609649]; SNRPB (IntAct) [PMID 25609649]; SNRPB2 (IntAct) [PMID 25609649]; SNRPD1 (IntAct) [PMID 25609649]; SNRPD2 (BIND/IntAct) [PMID 15546613, 25609649]; SNRPD3 (IntAct) [PMID 25609649]; SNRPE (IntAct) [PMID 25609649]; SNRPF (BIND) [PMID 15546613]; SNW1 (IntAct) [PMID 25609649]; SNX1 (BIND/IntAct) [PMID 15546613, 15688015, 25609649]; SNX27 (BIND) [PMID 15546613]; SNX3 (BIND) [PMID 15546613]; SNX6 (IntAct) [PMID 25609649]; SOAT2 (BIND) [PMID 15546613]; SOX10 (HPRD) [PMID 16582099]; SOX2 (BioGRID) [PMID 28794006]; SOX8 (HPRD) [PMID 16582099]; SP1 (BIND/BioGRID/HPRD) [PMID 10506225, 10973489, 15546613, 16478997, 17215518, 25879517 and 1 more]; SP110 (BIND) [PMID 15546613]; SPAG4 (BIND) [PMID 15546613].
JUN interacts with SPATA13 (BIND) [PMID 15546613]; SPECC1L (IntAct) [PMID 25609649]; SPEG (BIND) [PMID 15546613]; SPI1 (BIND/BioGRID/HPRD) [PMID 9681824, 12091339, 15546613, 15806162]; SPIB (BioGRID/HPRD) [PMID 10196196]; SPOUT1 (IntAct) [PMID 25609649]; SPRR1A (BIND) [PMID 15546613]; SPTAN1 (IntAct) [PMID 25609649]; SPTBN4 (BIND) [PMID 15546613]; SPTLC1 (IntAct) [PMID 25609649]; SQSTM1 (BioGRID) [PMID 33046662]; SRBD1 (IntAct) [PMID 25609649]; SRC (BIND) [PMID 15546613]; SRCAP (IntAct) [PMID 25609649]; SREBF1 (BIND) [PMID 15546613]; SRP14 (IntAct) [PMID 25609649]; SRP68 (IntAct) [PMID 25609649]; SRP72 (IntAct) [PMID 25609649]; SRPK1 (IntAct) [PMID 25609649]; SRPK2 (IntAct) [PMID 25609649]; SRPRA (IntAct) [PMID 25609649]; SRPRB (IntAct) [PMID 25609649]; SRRT (IntAct) [PMID 25609649]; SRSF1 (IntAct) [PMID 19116412, 25609649]; SRSF10 (IntAct) [PMID 25609649].
JUN interacts with SRSF11 (IntAct) [PMID 25609649]; SRSF2 (IntAct) [PMID 25609649]; SRSF3 (IntAct) [PMID 25609649]; SRSF4 (IntAct) [PMID 25609649]; SRSF5 (IntAct) [PMID 25609649]; SRSF6 (IntAct) [PMID 25609649]; SRSF7 (IntAct) [PMID 25609649]; SRSF9 (IntAct) [PMID 25609649]; SS18 (IntAct) [PMID 20195357]; SSB (IntAct) [PMID 25609649]; SSBP1 (IntAct) [PMID 25609649]; SSR3 (BIND/IntAct) [PMID 15546613, 25609649]; SSR4 (IntAct) [PMID 25609649]; SSRP1 (IntAct/BioGRID) [PMID 25609649, 35271311]; ST13 (IntAct) [PMID 25609649]; ST7 (BIND) [PMID 15546613]; STAG2 (BIND) [PMID 15546613]; STAR (BIND) [PMID 15546613]; STAT1 (BioGRID/HPRD) [PMID 10490649]; STAT3 (BioGRID/HPRD) [PMID 10490649, 11134330, 11356008]; STAT4 (BioGRID/HPRD) [PMID 11801649]; STAT6 (BioGRID) [PMID 21357535]; STAU1 (IntAct) [PMID 25609649]; STEAP2 (BIND) [PMID 15546613]; STEEP1 (IntAct) [PMID 25609649].
JUN interacts with STIM1 (IntAct) [PMID 25609649]; STIP1 (IntAct) [PMID 25609649]; STK11IP (BIND) [PMID 15546613]; STK40 (IntAct) [PMID 25609649]; STOML2 (IntAct) [PMID 25609649]; STON2 (IntAct) [PMID 25609649]; STRAP (IntAct) [PMID 25609649]; STRN4 (IntAct/BioGRID) [PMID 20195357]; STYXL1 (BIND) [PMID 15546613]; SUMO1 (BioGRID/HPRD) [PMID 11867732, 15469925]; SUMO2 (HPRD) [PMID 16620772]; SUMO3 (HPRD) [PMID 16620772]; SUPT16H (IntAct) [PMID 25609649]; SUSD2 (BIND) [PMID 15546613]; SYK (BIND) [PMID 15546613]; SYMPK (IntAct) [PMID 25609649]; SYNCRIP (IntAct) [PMID 25609649]; SYNE2 (IntAct) [PMID 25609649]; SYT8 (BIND) [PMID 15546613, 15806162]; SYTL5 (BIND) [PMID 15546613]; TADA3 (BIND) [PMID 15546613]; TAF1 (BIND/BioGRID/HPRD) [PMID 11316804, 12808131, 15899964, 15988478]; TAF10 (BIND) [PMID 9020136, 9374537, 12167088, 16061178]; TAF2 (BioGRID) [PMID 24981860]; TAF4 (IntAct/BioGRID) [PMID 20557936].
JUN interacts with TAF7 (BIND) [PMID 15546613]; TAL1 (BIND) [PMID 9155018, 16061178]; TALDO1 (IntAct) [PMID 25609649]; TAOK1 (BIND) [PMID 15546613]; TARDBP (IntAct) [PMID 25609649]; TARS1 (IntAct) [PMID 25609649]; TARS2 (IntAct) [PMID 25609649]; TARS3 (IntAct) [PMID 25609649]; TASOR2 (BIND) [PMID 15546613, 16007074]; TBC1D1 (BIND) [PMID 15546613]; TBC1D17 (BIND) [PMID 15546613]; TBC1D3 (BIND) [PMID 15546613]; TBC1D4 (IntAct) [PMID 25609649]; TBL1X (BIND) [PMID 15546613]; TBL2 (IntAct) [PMID 25609649]; TBL3 (IntAct) [PMID 25609649]; TBP (DIP/BioGRID/HPRD) [PMID 7685215, 7848298]; TBR1 (IntAct) [PMID 25609649]; TBX3 (BIND) [PMID 15546613]; TBXA2R (BIND) [PMID 15546613]; TBXAS1 (BIND) [PMID 15546613]; TCERG1 (IntAct) [PMID 25609649]; TCF12 (BIND) [PMID 15546613, 15688015]; TCF20 (BioGRID/HPRD) [PMID 8663478]; TCF4 (HPRD) [PMID 16007074].
JUN interacts with TCF7 (BIND) [PMID 15546613]; TCF7L2 (BIND) [PMID 15546613, 16007074]; TCL1A (IntAct/DIP/BioGRID) [PMID 19064921]; TCN1 (BIND) [PMID 15546613, 15806162]; TCOF1 (IntAct) [PMID 25609649]; TCP1 (IntAct) [PMID 25609649]; TDG (HPRD) [PMID 1631061]; TEAD1 (IntAct/DIP/BioGRID) [PMID 26258633, 35140242]; TEDC1 (BIND) [PMID 15546613]; TELO2 (BIND) [PMID 15546613]; TERF2 (IntAct) [PMID 25609649]; TERF2IP (IntAct) [PMID 25609649]; TES (BIND/IntAct) [PMID 15546613, 25609649]; TEX10 (IntAct) [PMID 25609649]; TFAM (IntAct) [PMID 25609649]; TFAP2A (IntAct/BioGRID) [PMID 25609649]; TFB1M (IntAct) [PMID 25609649]; TFCP2 (IntAct) [PMID 25609649]; TFEB (BIND) [PMID 15546613]; TFIP11 (IntAct) [PMID 25609649]; TFPT (BIND) [PMID 15546613]; TFRC (IntAct) [PMID 25609649]; TGFB1 (BIND) [PMID 15546613]; TGFBR2 (BIND) [PMID 15546613]; TGIF1 (BioGRID/HPRD) [PMID 11371641].
JUN interacts with TGM3 (BIND) [PMID 15546613]; THOC2 (BIND/IntAct) [PMID 15546613, 25609649]; THOC6 (IntAct) [PMID 25609649]; THRA (BIND) [PMID 15808511]; THYN1 (IntAct) [PMID 25609649]; TIMM23B (IntAct) [PMID 25609649]; TIMM50 (IntAct) [PMID 25609649]; TIMP1 (BIND) [PMID 15546613]; TIMP3 (BIND/IntAct) [PMID 15546613, 25609649]; TKT (IntAct) [PMID 25609649]; TKTL1 (BIND) [PMID 15546613]; TLK2 (IntAct) [PMID 33323470]; TM2D3 (BIND) [PMID 15546613, 15688015]; TM4SF4 (BIND) [PMID 15546613]; TM9SF3 (BIND) [PMID 15546613, 16007074]; TMCO1 (IntAct) [PMID 25609649]; TMED1 (IntAct/BioGRID) [PMID 25609649]; TMED10 (IntAct) [PMID 25609649]; TMEFF1 (BIND) [PMID 15546613]; TMEM109 (IntAct) [PMID 25609649]; TMEM187 (BIND) [PMID 15546613]; TMEM214 (IntAct) [PMID 25609649]; TMEM41B (BIND) [PMID 15546613, 15806162]; TMLHE (IntAct) [PMID 25609649]; TMPO (IntAct) [PMID 25609649].
JUN interacts with TNC (BIND) [PMID 15546613]; TNF (BIND) [PMID 15546613]; TNFAIP3 (BIND) [PMID 15546613]; TNFRSF10B (BIND) [PMID 15546613]; TNFSF15 (IntAct) [PMID 23642711]; TNFSF18 (BIND) [PMID 15546613]; TNIP2 (BioGRID) [PMID 27609421]; TNK1 (IntAct) [PMID 25609649]; TNRC6A (BIND) [PMID 15546613]; TNS1 (BIND) [PMID 15546613]; TOM1 (BIND) [PMID 15546613]; TOMM20 (IntAct) [PMID 25609649]; TOMM22 (IntAct) [PMID 25609649]; TOP1 (IntAct/HPRD) [PMID 15923621, 25609649]; TOP2A (IntAct/BioGRID/HPRD) [PMID 8387155, 25609649]; TOP2B (IntAct) [PMID 25609649]; TOP3B (BioGRID) [PMID 35748872]; TOPBP1 (BIND) [PMID 15546613]; TOPORS (BIND) [PMID 15546613]; TP53 (IntAct/BioGRID) [PMID 25609649, 31182485]; TP53BP1 (BIND) [PMID 15546613, 15688015]; TP53BP2 (BIND) [PMID 15546613]; TP53I3 (BIND) [PMID 15546613]; TP53INP1 (BIND) [PMID 15546613]; TP73 (BioGRID) [PMID 26018080].
JUN interacts with TPM1 (IntAct/HPRD) [PMID 1631061, 25609649]; TPM2 (HPRD) [PMID 1631061]; TPM3 (IntAct/BioGRID) [PMID 25609649, 28514442, 33961781]; TPM3P9 (BioGRID) [PMID 33961781]; TPR (IntAct) [PMID 25609649]; TPX2 (IntAct) [PMID 25609649]; TRA2B (IntAct) [PMID 25609649]; TRAF2 (BioGRID) [PMID 12796506]; TRAF3 (BIND) [PMID 15546613]; TRAF5 (BIND) [PMID 15546613]; TRAP1 (IntAct) [PMID 25609649]; TRERF1 (BIND) [PMID 15546613]; TREX1 (BIND) [PMID 15546613]; TRIM13 (BIND) [PMID 15546613]; TRIM25 (IntAct) [PMID 25609649]; TRIM28 (IntAct) [PMID 25609649]; TRIM33 (IntAct/BioGRID) [PMID 25609649, 35271311]; TRIM5 (BIND) [PMID 15546613, 15806162]; TRIM55 (BIND) [PMID 15546613]; TRIM58 (BIND) [PMID 15546613]; TRIM6 (BIND) [PMID 15546613, 15806162]; TRIP12 (IntAct) [PMID 25609649]; TRIP4 (BioGRID/HPRD) [PMID 12077347]; TRIR (IntAct) [PMID 25609649]; TRMT1L (IntAct) [PMID 25609649].
JUN interacts with TRMT2A (IntAct) [PMID 25609649]; TRMT6 (BIND/IntAct) [PMID 15546613, 25609649]; TRMT61A (IntAct) [PMID 25609649]; TRRAP (BIND) [PMID 15546613]; TSC22D3 (BioGRID/HPRD) [PMID 11397794]; TSEN34 (BIND) [PMID 15546613]; TSG101 (BioGRID) [PMID 17538020]; TSGA10 (BIND) [PMID 15546613]; TSPAN32 (BIND) [PMID 15546613, 15806162]; TSPO (BIND) [PMID 15546613]; TSR1 (IntAct) [PMID 25609649]; TTF1 (BIND) [PMID 15546613]; TTF2 (IntAct) [PMID 25609649]; TTYH1 (BIND) [PMID 15546613]; TUBA1A (IntAct) [PMID 20195357, 25609649]; TUBA1B (IntAct) [PMID 25609649]; TUBA4A (IntAct) [PMID 25609649]; TUBB (IntAct) [PMID 20195357, 25609649]; TUBB1 (IntAct) [PMID 25609649]; TUBB2A (IntAct) [PMID 25609649, 32814053]; TUBB2B (IntAct) [PMID 25609649]; TUBB3 (IntAct) [PMID 25609649]; TUBB4A (IntAct) [PMID 25609649]; TUBB4B (IntAct) [PMID 25609649]; TUBB6 (IntAct) [PMID 25609649].
JUN interacts with TUBGCP2 (IntAct) [PMID 25609649]; TUFM (IntAct) [PMID 25609649]; TUFT1 (BIND) [PMID 15546613]; TXNDC5 (IntAct) [PMID 25609649]; U2AF2 (IntAct) [PMID 25609649]; U2SURP (IntAct) [PMID 25609649]; UBA1 (IntAct) [PMID 25609649]; UBA52 (IntAct/DIP/HPRD) [PMID 8087846, 17592138, 25609649]; UBAP2L (IntAct) [PMID 25609649]; UBB (DIP/HPRD) [PMID 8087846, 17592138]; UBC (IntAct/DIP/BioGRID/HPRD) [PMID 8087846, 15469925, 17592138, 19343052, 20936779]; UBE2I (BIND/BioGRID/HPRD) [PMID 8733011, 10788439, 11877416, 15546613]; UBE2L3 (IntAct) [PMID 25609649]; UBE2M (IntAct) [PMID 25609649]; UBE2O (IntAct) [PMID 25609649]; UBE2R2 (IntAct) [PMID 25609649]; UBN1 (BioGRID) [PMID 23602572]; UBQLN1 (IntAct) [PMID 32814053]; UBXN7 (BioGRID) [PMID 26389662]; UFL1 (IntAct) [PMID 25609649]; UFM1 (IntAct) [PMID 25609649]; UHRF1 (BioGRID) [PMID 33844457, 35996525]; ULBP3 (BIND) [PMID 15546613]; UMPS (IntAct) [PMID 25609649]; UPF1 (IntAct) [PMID 25609649].
JUN interacts with UPF2 (IntAct) [PMID 25609649]; UPF3B (IntAct) [PMID 25609649]; UQCC1 (BIND) [PMID 15546613]; UQCRC2 (IntAct) [PMID 25609649]; UQCRFS1P1 (IntAct) [PMID 25609649]; USP10 (IntAct) [PMID 25609649]; USP11 (IntAct) [PMID 25609649]; USP39 (IntAct) [PMID 25609649]; USP6 (BioGRID) [PMID 29061731]; USP7 (IntAct) [PMID 25609649]; USP9X (IntAct) [PMID 20195357]; UTP14A (IntAct) [PMID 25609649]; UTP15 (IntAct) [PMID 25609649]; UTP4 (IntAct) [PMID 25609649]; UVRAG (BIND) [PMID 15546613, 15806162]; VAPA (IntAct) [PMID 25609649]; VAPB (IntAct) [PMID 25609649]; VARS1 (IntAct/BioGRID) [PMID 25609649]; VASP (IntAct) [PMID 25609649]; VAV1 (BioGRID) [PMID 11287617]; VCP (IntAct) [PMID 25609649]; VDAC1 (IntAct) [PMID 25609649]; VDAC2 (IntAct) [PMID 25609649]; VDR (BioGRID/HPRD) [PMID 10330159]; VGF (BIND) [PMID 15546613].
JUN interacts with VHL (BIND) [PMID 15546613]; VIM (BIND/IntAct) [PMID 15546613, 16007074, 25609649]; VIRMA (IntAct/BioGRID) [PMID 25609649, 29507755]; VN1R5 (IntAct) [PMID 25609649]; VPS35 (IntAct) [PMID 25609649]; VPS72 (BIND) [PMID 15546613]; VRK1 (IntAct/BioGRID) [PMID 15378002, 25609649]; VRK3 (IntAct) [PMID 25609649]; VTN (IntAct) [PMID 25609649]; WARS1 (IntAct) [PMID 25609649]; WBP11 (IntAct) [PMID 25609649]; WDHD1 (BIND) [PMID 15546613]; WDR18 (IntAct) [PMID 25609649]; WDR19 (BIND) [PMID 15546613]; WDR3 (IntAct) [PMID 25609649]; WDR36 (IntAct) [PMID 25609649]; WDR43 (IntAct) [PMID 25609649]; WDR45B (IntAct) [PMID 25609649]; WDR46 (IntAct) [PMID 25609649]; WDR5 (IntAct) [PMID 25609649]; WDR82 (IntAct) [PMID 25609649]; WDR83 (IntAct) [PMID 25609649]; WEE1 (BIND) [PMID 15546613, 15806162]; WNK1 (BIND) [PMID 15546613]; WRNIP1 (BIND) [PMID 15546613].
JUN interacts with WTAP (IntAct) [PMID 25609649]; WWP2 (BIND) [PMID 15546613]; XAB2 (BIND) [PMID 15546613]; XBP1 (BIND) [PMID 15546613]; XIAP (BIND) [PMID 15546613]; XPA (BIND) [PMID 15546613]; XPNPEP3 (IntAct) [PMID 25609649]; XPO1 (IntAct) [PMID 25609649]; XPOT (IntAct) [PMID 25609649]; XPR1 (BIND) [PMID 15546613]; XRCC5 (IntAct) [PMID 25609649]; XRCC6 (BIND/IntAct/BioGRID) [PMID 15546613, 25609649, 30585729]; XRN1 (IntAct) [PMID 25609649]; XRN2 (IntAct) [PMID 25609649]; YAP1 (BioGRID) [PMID 25796446]; YARS1 (IntAct) [PMID 25609649]; YARS2 (IntAct) [PMID 25609649]; YBX1 (IntAct) [PMID 25609649]; YBX3 (IntAct) [PMID 25609649]; YME1L1 (IntAct) [PMID 25609649]; YTHDC2 (IntAct) [PMID 25609649]; YTHDF1 (IntAct) [PMID 25609649]; YTHDF2 (IntAct) [PMID 25609649]; YWHAB (IntAct) [PMID 25609649]; YWHAE (IntAct) [PMID 25609649].
JUN interacts with YWHAH (BIND) [PMID 15546613, 15696159]; YWHAQ (IntAct) [PMID 25609649]; YWHAZ (IntAct) [PMID 25609649]; YY1 (DIP) [PMID 22308434]; ZBTB33 (BIND) [PMID 15543138]; ZBTB7C (BioGRID) [PMID 27646874]; ZC3H11A (IntAct) [PMID 25609649]; ZC3H15 (IntAct) [PMID 25609649]; ZC3H7B (IntAct) [PMID 25609649]; ZC3HAV1 (IntAct) [PMID 25609649]; ZC3HAV1L (IntAct) [PMID 25609649]; ZFAT (BIND) [PMID 15546613]; ZFR (IntAct) [PMID 25609649]; ZIC3 (BIND) [PMID 15546613]; ZNF207 (IntAct) [PMID 25609649]; ZNF219 (BIND) [PMID 15546613]; ZNF267 (BIND) [PMID 15546613]; ZNF302 (BIND) [PMID 15546613]; ZNF326 (IntAct) [PMID 25609649]; ZNF366 (BIND) [PMID 15546613]; ZNF592 (IntAct) [PMID 25609649]; ZNF610 (BIND) [PMID 15546613]; ZNF613 (BIND) [PMID 15546613]; ZNF638 (IntAct) [PMID 25609649]; ZNF687 (BIND/IntAct) [PMID 15546613, 25609649].
JUN interacts with ZNF768 (IntAct) [PMID 25609649]; ZNF880 (BIND) [PMID 15546613]; ZPR1 (BIND) [PMID 15546613, 15806162]; ZYX (IntAct) [PMID 25609649].
JUN is in a complex with ATF2 (IntAct) [PMID 14681455, 20102225, 23661758, 28186491, 31799611]; ATF3 (IntAct/CORUM) [PMID 1406655, 14681455, 23661758, 27751807, 28186491, 32922364]; ATF4 (IntAct) [PMID 14681455, 23661758, 28186491, 28566324]; ATF7 (IntAct) [PMID 14681455, 20102225, 23661758, 28186491]; BATF (IntAct) [PMID 14681455, 23661758, 28186491, 29234109]; BATF2 (IntAct) [PMID 14681455, 23661758, 28186491]; BATF3 (IntAct) [PMID 14681455, 23661758, 28186491, 28659618]; CTNNB1 (CORUM) [PMID 16007074]; ERG (CORUM) [PMID 11278640]; ESR1 (CORUM) [PMID 11477071]; ETS2 (CORUM) [PMID 9334186]; FBXW7 (CORUM) [PMID 27458189]; FOS (IntAct/CORUM) [PMID 7816143, 8628277, 9334186, 9443941, 9510247, 9732876 and 8 more]; GRIP1 (CORUM) [PMID 11477071]; MAZ (CORUM) [PMID 19028685]; NFATC2 (IntAct/CORUM) [PMID 9510247, 12370307, 14668816, 14681455]; PRR7 (CORUM) [PMID 27458189]; SMAD3 (CORUM) [PMID 9732876, 10220381]; SMAD4 (CORUM) [PMID 9732876, 10220381]; TCF4 (CORUM) [PMID 16007074].